Set: cholesterol transport (GO:0030301)
Species: Caenorhabditis elegans
Database: WormEnrichr library GO Biological Process AutoRIF Predicted zscore
Set type: genes predicted for the term from their co-expression with genes already linked to it

Genes (200):
DH11.5 F57C7.4 H11E01.3 C26D10.6 ncs-2 gbb-1 dgk-5 lge-1 nssp-70 gpr-158 nhr-1 dmsr-8 madf-9 tyra-3 unc-103 pghm-1 mec-7 pkc-1 mec-9 tax-6 pgal-1 npr-16 rbf-1 tmc-1 gar-2
gbb-2 unc-49 pde-1 unc-104 exp-2 cdka-1 arcp-1 apt-9 unc-41 kcnl-1 twk-17 F35B12.10 pde-6 aat-5 flp-19 cpna-5 T19D12.6 tag-180 cab-1 nrx-1 unc-79 sipa-1 gnrr-4 lgc-4 kin-29
H10E21.5 gsa-1 dyn-1 jun-1 mec-18 K02F2.5 cnnm-3 pitp-1 unc-36 snt-5 dop-3 glr-5 unc-10 dlk-1 K09E4.4 abts-3 flp-1 unc-53 pde-4 azin-1 sbt-1 flp-6 kcc-2 unc-7 tpa-1
ckr-2 xbx-5 jnk-1 kin-2 kin-1 saeg-1 mpz-1 lin-18 clip-1 F32B5.7 R13H7.2 F54G2.1 kcnl-3 lron-5 cest-19 kvs-1 unc-43 pdfr-1 unc-80 snt-4 mfsd-6 dmsr-1 frpr-5 cah-3 npr-2
npr-28 unc-25 camt-1 lgc-58 rgs-6 aexr-3 lec-3 rskn-2 F28E10.1 ncx-4 gpcp-1 T28D6.5 madd-4 egl-8 lgc-39 nep-26 trk-1 tig-2 unc-2 unc-46 sphr-1 unc-13 klp-4 plc-1 cha-1
T12A7.2 slo-2 shl-1 gem-1 ilcr-1 bar-1 qui-1 tom-1 nep-11 nlp-14 marc-5 dop-2 nca-2 flp-14 T27A10.2 F21D12.3 ZC581.9 pdf-1 flp-9 clh-2 K05F1.6 rhgf-1 ZK721.3 egl-21 frm-8
lev-10 nlp-21 F10E7.9 rab-3 fbxa-24 lim-9 nlp-99 aex-3 shk-1 lite-1 Y9C2UA.1 nrsn-1 nhr-45 nep-21 mgl-2 R13H4.5 ZC443.4 seb-3 unc-58 dop-5 cka-2 nlp-13 unc-9 F20D6.8 ceh-18
scd-2 gcy-28 zyx-1 F43C9.2 srsy-2 C34F6.10 cest-26 unc-14 npr-18 mec-1 VM106R.1 xbx-9 unc-18 W05F2.7 twk-43 hif-1 snet-1 F44G4.7 glc-3 tmem-132 unc-77 sol-1 lgc-56 ida-1 rpy-1
